Microtubule Cytoskeleton
Homo sapiens, Enrichr library Elsevier Pathway Collection

Set type: genes taking part in a curated pathway
Resource: http://www.transgene.ru/disease-pathways/

Genes (12):
- MAPT (microtubule associated protein tau)
- DPYSL2 (dihydropyrimidinase like 2)
- TPPP (tubulin polymerization promoting protein)
- CLIP1 (CAP-Gly domain containing linker protein 1)
- MAP4 (microtubule associated protein 4)
- KIF2C (kinesin family member 2C)
- KIF14 (kinesin family member 14)
- MAP2 (microtubule associated protein 2)
- DIAPH1 (diaphanous related formin 1)
- STMN1 (stathmin 1)
- CLASP1 (cytoplasmic linker associated protein 1)
- AURKB (aurora kinase B)
